# increased histone H3 acetylation during vegetative growth

Organism: Schizosaccharomyces pombe
Source: PomBase single-locus phenotype annotations

A cellular process phenotype observed in the vegetative growth phase of the life cycle in which histone H3 acetylation occurs to a greater extent than normal.

Genes whose perturbation gives this phenotype (1):
- clr6 (class 1 histone deacetylase Clr6): clr6-1 (amino_acid_mutation, Not assayed or wild type, Western blot assay) PMID:12773392

Further genes annotated to more specific terms (11):
- alp13 (Clr6 histone deacetylase complex, chromodomain subunit Alp13/Eaf3)
- clr3 (class 2 histone deacetylase Clr3)
- clr4 (histone lysine H3-K9 methyltransferase (Suv39) Clr4)
- dcr1 (dicer)
- dri1 (RNA-binding protein involved in heterochromatin assembly Dri1)
- epe1 (Jmjc domain-containing protein Epe1)
- mis16 (histone H4 chaperone, CENP-A recruiting complex CENP-A chaperone Mis16)
- set2 (histone lysine H3-K36 methyltransferase Set2)
- sir2 (histone deacetylase, Sirtuin family, NAD-dependent Sir2)
- SPOM_SPAC4H3.06 (uncharacterized protein)
- spt6 (transcription elongation factor Spt6)

Identifier: FYPO:0002363
Parent terms: is a abnormal histone H3 acetylation during vegetative growth
Child terms with annotated genes: increased histone H3-K56 acetylation in transcribed regions during vegetative growth (3); increased histone H3 acetylation at centromere outer repeat during vegetative growth (1); increased histone H3 acetylation at centromere central core during vegetative growth (1); increased histone H3-K9 acetylation at centromere outer repeat during vegetative growth (7)
